# L-lysine transmembrane import into vacuole

Organism: Nakaseomyces glabratus CBS 138
Source: Gene Ontology annotations
Aspect: biological process
Evidence codes: IEA electronic annotation

The directed movement of L-lysine into the vacuole across the vacuolar membrane.

Genes annotated directly (1):
- CAGL0G03619g: acts upstream of or within, IEA

Identifier: GO:0090517
Parent terms: is a lysine transport; is a basic amino acid transmembrane import into vacuole; is a L-lysine transmembrane transport
